# regulation of insulin secretion (GO:0050796)

Organism: Homo sapiens
Source: miEAA, GO Annotations indirect mature

microRNAs (578):
hsa-let-7a-5p, hsa-let-7c-5p, hsa-let-7e-5p, hsa-let-7f-5p, hsa-let-7g-3p, hsa-miR-1-3p, hsa-miR-103a-2-5p, hsa-miR-106a-5p, hsa-miR-106b-5p, hsa-miR-107, hsa-miR-10b-5p, hsa-miR-1178-3p, hsa-miR-1207-5p, hsa-miR-1224-3p, hsa-miR-1224-5p, hsa-miR-1227-5p, hsa-miR-122b-3p, hsa-miR-1233-3p, hsa-miR-1237-5p, hsa-miR-124-3p, hsa-miR-124-5p, hsa-miR-1245a, hsa-miR-1249-5p, hsa-miR-125a-3p, hsa-miR-125a-5p,
hsa-miR-125b-5p, hsa-miR-1264, hsa-miR-1266-3p, hsa-miR-1270, hsa-miR-1271-3p, hsa-miR-1277-5p, hsa-miR-128-1-5p, hsa-miR-128-2-5p, hsa-miR-128-3p, hsa-miR-129-5p, hsa-miR-1290, hsa-miR-1295b-3p, hsa-miR-1304-3p, hsa-miR-1307-3p, hsa-miR-130a-3p, hsa-miR-1321, hsa-miR-133a-3p, hsa-miR-133a-5p, hsa-miR-136-5p, hsa-miR-138-5p, hsa-miR-139-3p, hsa-miR-141-3p, hsa-miR-142-3p, hsa-miR-143-3p, hsa-miR-146a-5p,
hsa-miR-146b-5p, hsa-miR-147a, hsa-miR-148b-3p, hsa-miR-149-3p, hsa-miR-149-5p, hsa-miR-151a-3p, hsa-miR-152-3p, hsa-miR-155-5p, hsa-miR-15a-5p, hsa-miR-15b-5p, hsa-miR-16-5p, hsa-miR-17-5p, hsa-miR-181a-2-3p, hsa-miR-181a-5p, hsa-miR-181b-5p, hsa-miR-181c-5p, hsa-miR-181d-3p, hsa-miR-181d-5p, hsa-miR-182-5p, hsa-miR-1825, hsa-miR-1827, hsa-miR-185-5p, hsa-miR-186-3p, hsa-miR-186-5p, hsa-miR-187-3p,
hsa-miR-1909-3p, hsa-miR-190a-3p, hsa-miR-1914-5p, hsa-miR-1915-3p, hsa-miR-192-3p, hsa-miR-192-5p, hsa-miR-194-3p, hsa-miR-195-5p, hsa-miR-197-3p, hsa-miR-1972, hsa-miR-1976, hsa-miR-199a-5p, hsa-miR-199b-5p, hsa-miR-19a-3p, hsa-miR-19a-5p, hsa-miR-19b-1-5p, hsa-miR-19b-2-5p, hsa-miR-19b-3p, hsa-miR-203a-3p, hsa-miR-203b-3p, hsa-miR-204-5p, hsa-miR-206, hsa-miR-208a-5p, hsa-miR-208b-5p, hsa-miR-20a-5p,
hsa-miR-20b-5p, hsa-miR-21-3p, hsa-miR-21-5p, hsa-miR-2113, hsa-miR-212-5p, hsa-miR-214-3p, hsa-miR-215-5p, hsa-miR-216a-5p, hsa-miR-221-5p, hsa-miR-222-5p, hsa-miR-223-3p, hsa-miR-2355-5p, hsa-miR-24-1-5p, hsa-miR-24-3p, hsa-miR-25-3p, hsa-miR-2681-5p, hsa-miR-2682-5p, hsa-miR-26a-5p, hsa-miR-26b-5p, hsa-miR-27a-3p, hsa-miR-27a-5p, hsa-miR-27b-3p, hsa-miR-27b-5p, hsa-miR-299-5p, hsa-miR-29a-5p,
hsa-miR-29b-1-5p, hsa-miR-29b-2-5p, hsa-miR-29b-3p, hsa-miR-302a-3p, hsa-miR-302b-3p, hsa-miR-302b-5p, hsa-miR-302c-3p, hsa-miR-302d-3p, hsa-miR-302d-5p, hsa-miR-302e, hsa-miR-3074-5p, hsa-miR-30a-3p, hsa-miR-30a-5p, hsa-miR-30b-5p, hsa-miR-30c-5p, hsa-miR-30d-3p, hsa-miR-30d-5p, hsa-miR-30e-3p, hsa-miR-30e-5p, hsa-miR-3122, hsa-miR-3125, hsa-miR-3129-3p, hsa-miR-3130-3p, hsa-miR-3133, hsa-miR-3150b-3p,
hsa-miR-3154, hsa-miR-3157-5p, hsa-miR-3163, hsa-miR-3175, hsa-miR-3179, hsa-miR-3180-5p, hsa-miR-3187-3p, hsa-miR-3189-5p, hsa-miR-3191-3p, hsa-miR-32-5p, hsa-miR-3202, hsa-miR-320a-3p, hsa-miR-329-3p, hsa-miR-335-5p, hsa-miR-339-5p, hsa-miR-33b-3p, hsa-miR-342-3p, hsa-miR-34a-5p, hsa-miR-34b-5p, hsa-miR-34c-5p, hsa-miR-3611, hsa-miR-362-3p, hsa-miR-3622a-5p, hsa-miR-363-3p, hsa-miR-3646,
hsa-miR-365a-3p, hsa-miR-3662, hsa-miR-3663-5p, hsa-miR-3664-3p, hsa-miR-367-3p, hsa-miR-3674, hsa-miR-3680-3p, hsa-miR-3692-5p, hsa-miR-371a-5p, hsa-miR-371b-5p, hsa-miR-372-3p, hsa-miR-372-5p, hsa-miR-373-3p, hsa-miR-373-5p, hsa-miR-377-5p, hsa-miR-378a-5p, hsa-miR-3909, hsa-miR-3913-5p, hsa-miR-3915, hsa-miR-3916, hsa-miR-3919, hsa-miR-3920, hsa-miR-3924, hsa-miR-3925-3p, hsa-miR-3928-3p,
hsa-miR-3929, hsa-miR-3941, hsa-miR-3977, hsa-miR-409-3p, hsa-miR-425-3p, hsa-miR-4258, hsa-miR-4260, hsa-miR-4263, hsa-miR-4270, hsa-miR-4276, hsa-miR-4279, hsa-miR-4280, hsa-miR-4281, hsa-miR-4284, hsa-miR-4302, hsa-miR-4306, hsa-miR-4307, hsa-miR-4325, hsa-miR-4328, hsa-miR-4423-3p, hsa-miR-4428, hsa-miR-4433a-3p, hsa-miR-4433b-3p, hsa-miR-4434, hsa-miR-4435,
hsa-miR-4436b-3p, hsa-miR-4438, hsa-miR-4441, hsa-miR-4453, hsa-miR-4463, hsa-miR-4476, hsa-miR-4478, hsa-miR-4480, hsa-miR-4488, hsa-miR-4489, hsa-miR-4494, hsa-miR-449a, hsa-miR-449c-5p, hsa-miR-4509, hsa-miR-450a-1-3p, hsa-miR-450b-3p, hsa-miR-450b-5p, hsa-miR-4510, hsa-miR-4514, hsa-miR-4516, hsa-miR-451a, hsa-miR-452-5p, hsa-miR-4524b-3p, hsa-miR-4525, hsa-miR-4531,
hsa-miR-4533, hsa-miR-4534, hsa-miR-4538, hsa-miR-4540, hsa-miR-455-3p, hsa-miR-4632-3p, hsa-miR-4632-5p, hsa-miR-4635, hsa-miR-4638-5p, hsa-miR-4640-5p, hsa-miR-4641, hsa-miR-4642, hsa-miR-4644, hsa-miR-4645-5p, hsa-miR-4649-3p, hsa-miR-4650-5p, hsa-miR-4653-3p, hsa-miR-4655-5p, hsa-miR-4659a-3p, hsa-miR-4659a-5p, hsa-miR-4659b-3p, hsa-miR-4659b-5p, hsa-miR-4660, hsa-miR-4668-5p, hsa-miR-4673,
hsa-miR-4676-3p, hsa-miR-4685-5p, hsa-miR-4689, hsa-miR-4692, hsa-miR-4695-5p, hsa-miR-4697-5p, hsa-miR-4698, hsa-miR-4699-3p, hsa-miR-4699-5p, hsa-miR-4701-5p, hsa-miR-4707-3p, hsa-miR-4707-5p, hsa-miR-4715-5p, hsa-miR-4720-5p, hsa-miR-4722-5p, hsa-miR-4723-5p, hsa-miR-4726-3p, hsa-miR-4726-5p, hsa-miR-4727-5p, hsa-miR-4728-5p, hsa-miR-4731-5p, hsa-miR-4735-5p, hsa-miR-4739, hsa-miR-4742-5p, hsa-miR-4744,
hsa-miR-4756-5p, hsa-miR-4757-5p, hsa-miR-4758-3p, hsa-miR-4763-3p, hsa-miR-4768-3p, hsa-miR-4769-3p, hsa-miR-4770, hsa-miR-4775, hsa-miR-4776-3p, hsa-miR-4784, hsa-miR-4789-3p, hsa-miR-4789-5p, hsa-miR-4793-3p, hsa-miR-4798-5p, hsa-miR-4799-3p, hsa-miR-4799-5p, hsa-miR-483-5p, hsa-miR-485-5p, hsa-miR-486-3p, hsa-miR-488-3p, hsa-miR-488-5p, hsa-miR-494-3p, hsa-miR-495-3p, hsa-miR-5001-3p, hsa-miR-5003-3p,
hsa-miR-5006-5p, hsa-miR-5010-3p, hsa-miR-5010-5p, hsa-miR-5011-5p, hsa-miR-507, hsa-miR-5087, hsa-miR-5089-5p, hsa-miR-5093, hsa-miR-510-5p, hsa-miR-512-3p, hsa-miR-512-5p, hsa-miR-513a-5p, hsa-miR-515-3p, hsa-miR-515-5p, hsa-miR-5192, hsa-miR-5193, hsa-miR-519d-3p, hsa-miR-519e-3p, hsa-miR-519e-5p, hsa-miR-520a-3p, hsa-miR-520a-5p, hsa-miR-520b-3p, hsa-miR-520c-3p, hsa-miR-520d-3p, hsa-miR-520e-3p,
hsa-miR-520g-3p, hsa-miR-520h, hsa-miR-525-5p, hsa-miR-526b-3p, hsa-miR-526b-5p, hsa-miR-544a, hsa-miR-548a-3p, hsa-miR-548ac, hsa-miR-548ae-3p, hsa-miR-548ah-3p, hsa-miR-548aj-3p, hsa-miR-548am-3p, hsa-miR-548aq-3p, hsa-miR-548ar-3p, hsa-miR-548au-3p, hsa-miR-548az-3p, hsa-miR-548az-5p, hsa-miR-548bb-3p, hsa-miR-548d-3p, hsa-miR-548e-3p, hsa-miR-548f-3p, hsa-miR-548h-3p, hsa-miR-548j-3p, hsa-miR-548s, hsa-miR-548t-5p,
hsa-miR-548x-3p, hsa-miR-548z, hsa-miR-550a-3-5p, hsa-miR-550a-5p, hsa-miR-550b-2-5p, hsa-miR-552-5p, hsa-miR-555, hsa-miR-557, hsa-miR-5571-5p, hsa-miR-558, hsa-miR-5580-3p, hsa-miR-5582-3p, hsa-miR-5582-5p, hsa-miR-5583-5p, hsa-miR-5584-5p, hsa-miR-5587-3p, hsa-miR-5588-5p, hsa-miR-5589-5p, hsa-miR-5590-5p, hsa-miR-561-3p, hsa-miR-568, hsa-miR-5681a, hsa-miR-5688, hsa-miR-5690, hsa-miR-5698,
hsa-miR-5699-5p, hsa-miR-5703, hsa-miR-571, hsa-miR-576-5p, hsa-miR-580-3p, hsa-miR-583, hsa-miR-588, hsa-miR-590-3p, hsa-miR-590-5p, hsa-miR-603, hsa-miR-6071, hsa-miR-6072, hsa-miR-6073, hsa-miR-6077, hsa-miR-6078, hsa-miR-6079, hsa-miR-6085, hsa-miR-6088, hsa-miR-6124, hsa-miR-6127, hsa-miR-6129, hsa-miR-613, hsa-miR-6130, hsa-miR-6131, hsa-miR-6132,
hsa-miR-6133, hsa-miR-614, hsa-miR-615-3p, hsa-miR-616-5p, hsa-miR-619-5p, hsa-miR-620, hsa-miR-627-3p, hsa-miR-629-5p, hsa-miR-640, hsa-miR-641, hsa-miR-645, hsa-miR-6499-5p, hsa-miR-6504-3p, hsa-miR-6505-3p, hsa-miR-6506-5p, hsa-miR-6508-3p, hsa-miR-6509-3p, hsa-miR-6512-3p, hsa-miR-6513-3p, hsa-miR-6513-5p, hsa-miR-6514-5p, hsa-miR-6515-3p, hsa-miR-6516-5p, hsa-miR-659-3p, hsa-miR-660-3p,
hsa-miR-665, hsa-miR-6715a-3p, hsa-miR-6720-5p, hsa-miR-6721-5p, hsa-miR-6722-3p, hsa-miR-6728-3p, hsa-miR-6728-5p, hsa-miR-6730-5p, hsa-miR-6731-5p, hsa-miR-6733-3p, hsa-miR-6735-5p, hsa-miR-6736-3p, hsa-miR-6738-3p, hsa-miR-6741-3p, hsa-miR-6743-3p, hsa-miR-6744-3p, hsa-miR-6749-3p, hsa-miR-6754-5p, hsa-miR-6758-3p, hsa-miR-6760-5p, hsa-miR-6763-3p, hsa-miR-6764-5p, hsa-miR-6769a-3p, hsa-miR-6770-5p, hsa-miR-6771-5p,
hsa-miR-6777-3p, hsa-miR-6778-3p, hsa-miR-6779-3p, hsa-miR-6781-5p, hsa-miR-6785-5p, hsa-miR-6790-3p, hsa-miR-6791-3p, hsa-miR-6795-3p, hsa-miR-6795-5p, hsa-miR-6797-5p, hsa-miR-6804-5p, hsa-miR-6807-5p, hsa-miR-6808-5p, hsa-miR-6811-3p, hsa-miR-6813-3p, hsa-miR-6813-5p, hsa-miR-6815-3p, hsa-miR-6817-5p, hsa-miR-6818-5p, hsa-miR-6819-3p, hsa-miR-6821-3p, hsa-miR-6825-5p, hsa-miR-6826-3p, hsa-miR-6826-5p, hsa-miR-6828-3p,
hsa-miR-6829-3p, hsa-miR-6835-3p, hsa-miR-6836-3p, hsa-miR-6836-5p, hsa-miR-6837-5p, hsa-miR-6840-3p, hsa-miR-6841-3p, hsa-miR-6843-3p, hsa-miR-6844, hsa-miR-6845-3p, hsa-miR-6846-5p, hsa-miR-6848-3p, hsa-miR-6848-5p, hsa-miR-6849-3p, hsa-miR-6852-3p, hsa-miR-6853-5p, hsa-miR-6858-5p, hsa-miR-6859-5p, hsa-miR-6861-5p, hsa-miR-6870-5p, hsa-miR-6873-5p, hsa-miR-6875-3p, hsa-miR-6876-5p, hsa-miR-6877-3p, hsa-miR-6878-3p,
hsa-miR-6878-5p, hsa-miR-6879-5p, hsa-miR-6883-5p, hsa-miR-6884-5p, hsa-miR-6887-3p, hsa-miR-6887-5p, hsa-miR-6889-3p, hsa-miR-6890-3p, hsa-miR-6891-3p, hsa-miR-6893-5p, hsa-miR-6895-3p, hsa-miR-7-5p, hsa-miR-7106-5p, hsa-miR-7109-5p, hsa-miR-7111-5p, hsa-miR-7113-3p, hsa-miR-7151-3p, hsa-miR-7152-5p, hsa-miR-7160-3p, hsa-miR-7160-5p, hsa-miR-7515, hsa-miR-765, hsa-miR-766-3p, hsa-miR-766-5p, hsa-miR-769-3p,
hsa-miR-7703, hsa-miR-7843-5p, hsa-miR-7849-3p, hsa-miR-7977, hsa-miR-8064, hsa-miR-8073, hsa-miR-8079, hsa-miR-8080, hsa-miR-8082, hsa-miR-8085, hsa-miR-8485, hsa-miR-873-3p, hsa-miR-875-3p, hsa-miR-877-3p, hsa-miR-877-5p, hsa-miR-885-5p, hsa-miR-887-3p, hsa-miR-887-5p, hsa-miR-892c-3p, hsa-miR-892c-5p, hsa-miR-9-5p, hsa-miR-92a-3p, hsa-miR-92b-3p, hsa-miR-92b-5p, hsa-miR-93-3p,
hsa-miR-93-5p, hsa-miR-940, hsa-miR-98-5p
